type 5 melanocortin receptor binding
Danio rerio, Gene Ontology annotations

Binding to a type 5 melanocortin receptor.

Identifier: GO:0031783
Parent terms: is a melanocortin receptor binding
Aspect: molecular function
Evidence codes: IBA biological aspect of ancestor

Genes annotated directly (2):
- mrap2b (melanocortin 2 receptor accessory protein 2b): enables, IBA
- mrap2a (melanocortin 2 receptor accessory protein 2a): enables, IBA
